dUDP biosynthetic process
Macaca mulatta, Gene Ontology annotations

The chemical reactions and pathways resulting in the formation of dUDP, deoxyuridine diphosphate (2'-deoxy-5'-uridylyl phosphate).

Identifier: GO:0006227
Synonyms: dUDP anabolism; dUDP biosynthesis; dUDP formation; dUDP synthesis
Parent terms: is a deoxyribonucleoside diphosphate biosynthetic process; is a pyrimidine deoxyribonucleoside diphosphate biosynthetic process; is a pyrimidine deoxyribonucleotide biosynthetic process; is a dUDP metabolic process
Aspect: biological process
Evidence codes: IBA biological aspect of ancestor

Genes annotated directly (2):
- DTYMK (deoxythymidylate kinase): involved in, IBA
- CMPK2 (cytidine/uridine monophosphate kinase 2): involved in, IBA
